Organism: Homo sapiens
Source: SignatureDB (Staudt laboratory)

Genes (6):
- CGA
- CSH1
- CSH2
- CSHL1
- GH1
- GH2

Gene set: PITUITARY LUNG NODE1582
